appendage morphogenesis
Homo sapiens, Harmonizome dataset GO Biological Process Annotations 2015

The process in which the anatomical structures of appendages are generated and organized. An appendage is an organ or part that is attached to the trunk of an organism, such as a limb or a branch. (Gene Ontology, GO_0035107)

Link: http://amigo.geneontology.org/amigo/term/GO:0035107
Set type: biological process

Genes (104):
ACD, AFF3, ALDH1A2, ALX1, ALX3, ALX4, ASPH, BAK1, BMP4, BMP7, BMPR1A, BMPR1B, CHD7, CRABP2, CTNNB1, CYP26B1, DICER1, DKK1, DLX5, DLX6, DYNC2H1, EN1, EVX2, FBN2, FBXW4,
FGF4, FGF8, FGF9, FGFR1, FRAS1, GDF5, GJA5, GLI3, GNAS, GPC3, GREM1, HOXA10, HOXA11, HOXA13, HOXA9, HOXC10, HOXD10, HOXD11, HOXD9, IDUA, IFT122, LEF1, LMX1B, LNPK, LRP5,
LRP6, MBNL1, MECOM, MED1, MEGF8, MSX1, MSX2, MYH3, NIPBL, NOTCH1, NOTCH2, OSR1, OSR2, PBX1, PBX2, PCNT, PCSK5, PITX1, PITX2, PRRX1, PRRX2, PSEN1, PSEN2, PTCH1, RARB,
RARG, RDH10, RPGRIP1L, RSPO2, RUNX2, SALL1, SALL3, SALL4, SHH, SHOX2, SIK3, SKI, SMARCA4, SP8, SP9, TBX3, TBX4, TBX5, TFAP2A, TFAP2B, TP63, TWIST1, WDR19, WNT3, WNT7A,
WNT9A, ZBTB16, ZNF141, ZNF358
